Phenotype: increased pancreas weight
Species: Mus musculus
Database: Mouse Genome Informatics, Mammalian Phenotype annotations of single-gene genotypes
Description: increase in the average weight of the organ that secretes pancreatic juice into the duodenum and secretes glucagon and insulin into the bloodstream
Identifier: MP:0009108
Parent terms: is a enlarged pancreas; is a abnormal pancreas weight

Genes whose perturbation gives this phenotype (10):
- Ctrb1 (chymotrypsinogen B1): Ctrb1<em1Toth>/Ctrb1<em1Toth> PMID:30076839
- Epgn (epithelial mitogen): Epgn<tm1.1Msdr>/Epgn<tm1.1Msdr> PMID:23142483
- Gcg (glucagon): Gcg<tm1Yhys>/Gcg<tm1Yhys> PMID:19819987
- Gcgr (glucagon receptor): Gcgr<tm1Mjch>/Gcgr<tm1Mjch> PMID:23160527; Gcgr<em2Smoc>/Gcgr<em2Smoc> PMID:32677665
- Grb10 (growth factor receptor bound protein 10): Grb10<Gt(XC302)Byg>/Grb10<Gt(XC302)Byg> PMID:17620412
- Lep (leptin): Lep<ob>/Lep<ob> PMID:12453895
- Ogt (O-linked N-acetylglucosamine (GlcNAc) transferase (UDP-N-acetylglucosamine:polypeptide-N-acetylglucosaminyl transferase)): Ogt<em1Dvaa>/Y PMID:38566589
- Oprm1 (opioid receptor, mu 1): Oprm1<tm1Jep>/Oprm1<tm1Jep> PMID:19221053
- Prss3b (serine protease 3B): Prss3b<tm1.1Satom>/Prss3b<+> PMID:30487519
- Wdr13 (WD repeat domain 13): Wdr13<tm1Kuma>/Wdr13<tm1Kuma> PMID:22715406; Wdr13<tm1Kuma>/Y PMID:22715406
